Curated Gene Ontology annotations of one organism
Evidence codes: IDA direct assay

periplasmic space (cellular component, GO:0042597)
- P86321 (Cytochrome c2): located in, IDA PMID:20697695

Organism: Afifella marina
